GO term: urea metabolic process
Species: Aspergillus nidulans FGSC A4
Database: Gene Ontology annotations
Description: The chemical reactions and pathways involving urea, the water soluble compound O=C-(NH2)2.
Identifier: GO:0019627
Synonyms: urea metabolism
Parent terms: is a small molecule metabolic process; is a nitrogen cycle metabolic process
Child terms with annotated genes: urea cycle (2); urea catabolic process (2)
Aspect: biological process
Evidence codes: IBA biological aspect of ancestor; IEA electronic annotation

Genes annotated directly (5):
- ANIA_00232 (protein ureD): involved in, IBA; IEA
- ANIA_02144 (urease accessory protein UreD): involved in, IBA
- ANIA_06573 (urease accessory protein UreF): involved in, IBA
- ANIA_06869 (agmatinase): involved in, IEA
- ANIA_07488 (agmatinase): involved in, IEA

Further genes annotated to more specific terms (3):
- agaA
- ANIA_10079 (urease Ure)
- ANIA_01883 (argininosuccinate synthase)
